# small ribosomal subunit (GO:0015935)

Organism: Caenorhabditis elegans
Source: WormEnrichr library Coexpression Predicted GO Cellular Component 2018
Set type: genes predicted for the term from their co-expression with genes already linked to it

Genes (129):
- abcf-3 (ABC transporter domain-containing protein)
- alkb-1 (Fe2OG dioxygenase domain-containing protein)
- asg-2 (putative ATP synthase subunit g 2, mitochondrial)
- atad-3 (ATPase family AAA domain-containing protein 3)
- bckd-1B (2-oxoisovalerate dehydrogenase subunit beta, mitochondrial)
- C16A3.5 (NADH dehydrogenase)
- C25G4.2 (Esterase C25G4.2)
- C53H9.2 (Large subunit GTPase 1 homolog)
- cct-7 (T-complex protein 1 subunit eta)
- cox-15 (EOG090X04TT)
- cps-6 (Endonuclease G, mitochondrial)
- cpz-2 (cathepsin X)
- cri-3 (Conserved regulator of innate immunity protein 3)
- cyc-2.1 (Cytochrome c 2.1)
- cyn-1 (Peptidyl-prolyl cis-trans isomerase 1)
- cyn-3 (Peptidyl-prolyl cis-trans isomerase 3)
- daf-31 (N-alpha-acetyltransferase daf-31)
- dap-3 (Small ribosomal subunit protein mS29)
- drr-2 (RRM domain-containing protein)
- ech-5 (Enoyl-CoA hydratase, mitochondrial)
- ech-7 (putative enoyl-CoA hydratase, mitochondrial)
- eif-3.H (Eukaryotic translation initiation factor 3 subunit H)
- etfb-1 (Electron transfer flavoprotein subunit beta)
- F40A3.3 (Phosphatidylethanolamine-binding protein;Phosphatidylethanolamine-binding protein homolog F40A3.3)
- gfm-1 (Elongation factor G, mitochondrial)
- gta-1 (putative 4-aminobutyrate aminotransferase, mitochondrial)
- haf-4 (ABC-type antigen peptide transporter)
- haf-9 (ABC-type antigen peptide transporter)
- ife-1 (Eukaryotic translation initiation factor 4E-1;eIF-4F 25 kDa subunit)
- ivd-1 (Isovaleryl-CoA dehydrogenase, mitochondrial)
- K02D10.1 (Glycerol-3-phosphate phosphatase;Putative NipSnap protein K02D10.1)
- kat-1 (Acetyl-CoA acetyltransferase homolog, mitochondrial)
- lon-1 (Protein lon-1;SCP domain-containing protein)
- mars-1 (Methionine--tRNA ligase, cytoplasmic;tRNA-binding domain-containing protein)
- mdh-1 (Malate dehydrogenase, cytoplasmic)
- mpk-2 (Mitogen-activated protein kinase)
- mppb-1 (Mitochondrial-processing peptidase subunit beta)
- mrpl-22 (Large ribosomal subunit protein uL22m)
- mrpl-38 (Large ribosomal subunit protein mL38)
- mrpl-46 (Large ribosomal subunit protein mL46)
- mrps-12 (Small ribosomal subunit protein uS12m)
- mrps-15 (Small ribosomal subunit protein uS15m)
- mrps-18B (28S ribosomal protein S18-2, mitochondrial)
- mtrf-1L (Peptide chain release factor 1;putative peptide chain release factor 1, mitochondrial)
- mtss-1 (Single-stranded DNA-binding protein, mitochondrial)
- ndab-1 (Acyl carrier protein)
- ndua-7 (NADH dehydrogenase)
- nduf-6 (putative NADH dehydrogenase)
- ndus-8 (putative NADH dehydrogenase)
- nduv-2 (putative NADH dehydrogenase)
- oxa-1 (Membrane insertase YidC/Oxa/ALB C-terminal domain-containing protein)
- pas-7 (Proteasome subunit alpha type-3)
- prdx-6 (Thioredoxin domain-containing protein)
- pyp-1 (Inorganic pyrophosphatase 1)
- R119.3 (DeHydrogenases, Short chain)
- rack-1 (Small ribosomal subunit protein RACK1)
- romo-1 (Reactive oxygen species modulator 1)
- rpl-10a (Large ribosomal subunit protein uL1)
- rpl-10L (Large ribosomal subunit protein uL16)
- rpl-11.1 (Large ribosomal subunit protein uL5A)
- rpl-11.2 (Large ribosomal subunit protein uL5B)
- rpl-13 (Large ribosomal subunit protein eL13)
- rpl-13A (Large ribosomal subunit protein uL13)
- rpl-14 (Large ribosomal subunit protein eL14)
- rpl-15 (Large ribosomal subunit protein eL15)
- rpl-17 (Large ribosomal subunit protein uL22)
- rpl-18 (Large ribosomal subunit protein eL18)
- rpl-18A (Large ribosomal subunit protein eL20)
- rpl-19 (Large ribosomal subunit protein eL19)
- rpl-21 (Large ribosomal subunit protein eL21)
- rpl-22 (Large ribosomal subunit protein eL22)
- rpl-23 (Large ribosomal subunit protein uL14)
- rpl-23A.1 (Large ribosomal subunit protein uL23A)
- rpl-23A.2 (Large ribosomal subunit protein uL23B)
- rpl-24 (Large ribosomal subunit protein eL24)
- rpl-26 (Large ribosomal subunit protein uL24)
- rpl-27 (Large ribosomal subunit protein eL27)
- rpl-27A (Large ribosomal subunit protein uL15)
- rpl-28 (Large ribosomal subunit protein eL28)
- rpl-29 (60S ribosomal protein L29)
- rpl-3 (Large ribosomal subunit protein uL3)
- rpl-30 (Large ribosomal subunit protein eL30)
- rpl-31 (Large ribosomal subunit protein eL31)
- rpl-32 (60S ribosomal protein L32)
- rpl-34 (Large ribosomal subunit protein eL34)
- rpl-35 (Large ribosomal subunit protein uL29)
- rpl-36 (Large ribosomal subunit protein eL36)
- rpl-36A (Large ribosomal subunit protein eL42)
- rpl-38 (Large ribosomal subunit protein eL38)
- rpl-4 (Large ribosomal subunit protein uL4)
- rpl-5 (Large ribosomal subunit protein uL18)
- rpl-6 (Large ribosomal subunit protein eL6)
- rpl-7 (Large ribosomal subunit protein uL30)
- rpl-8 (Large ribosomal subunit protein uL2)
- rpl-9 (Large ribosomal subunit protein uL6)
- rplp-0 (Large ribosomal subunit protein uL10)
- rplp-1 (Large ribosomal subunit protein P1)
- rps-10 (Plectin/eS10 N-terminal domain-containing protein)
- rps-11 (Small ribosomal subunit protein uS17)
- rps-13 (Small ribosomal subunit protein uS15)
- rps-14 (Small ribosomal subunit protein uS11)
- rps-15 (Small ribosomal subunit protein uS19)
- rps-15A (Ribosomal Protein, Small subunit)
- rps-16 (Small ribosomal subunit protein uS9)
- rps-18 (Small ribosomal subunit protein uS13)
- rps-19 (Small ribosomal subunit protein eS19)
- rps-2 (Small ribosomal subunit protein uS5)
- rps-20 (Small ribosomal subunit protein uS10)
- rps-23 (Small ribosomal subunit protein uS12)
- rps-26 (Small ribosomal subunit protein eS26)
- rps-27 (Small ribosomal subunit protein eS27)
- rps-27A (Ubiquitin-like protein 1)
- rps-3 (Small ribosomal subunit protein uS3)
- rps-3A (Small ribosomal subunit protein eS1)
- rps-4 (Small ribosomal subunit protein eS4)
- rps-5 (Small ribosomal subunit protein uS7)
- rps-7 (Small ribosomal subunit protein eS7)
- rps-8 (Small ribosomal subunit protein eS8)
- rps-9 (Small ribosomal subunit protein uS4)
- rpsa-1 (Small ribosomal subunit protein uS2)
- rpt-6 (26S proteasome regulatory subunit 8)
- taco-1 (Transcriptional regulatory protein)
- tba-4 (Tubulin alpha chain)
- timm-23 (Mitochondrial import inner membrane translocase subunit TIM23)
- tpi-1 (Triosephosphate isomerase)
- tufm-1 (Elongation factor Tu, mitochondrial)
- ubq-2 (Ubiquitin)
- Y53G8AR.8 (ATP synthase subunit s-like protein)
- zip-3 (Transcription factor zip-3)
